absent head mesenchyme
Mus musculus, Mouse Genome Informatics, Mammalian Phenotype annotations of single-gene genotypes

absence of the primordial embryonic connective tissue of the developing head, normally consisting of mesenchymal cells supported in interlaminar jelly, that derive mostly from the mesoderm and contribute to head connective tissue, bone and musculature in conjunction with cranial neural crest cells

Identifier: MP:0013198
Synonyms: absent cephalic mesenchyme; absent cranial mesenchyme
Parent terms: is a abnormal head mesenchyme morphology

Genes whose perturbation gives this phenotype (1):
- Cfl1 (cofilin 1, non-muscle): Cfl1<tm1.2Wit>/Cfl1<tm1.2Wit> PMID:15649475
